# npBAF complex

Organism: Sus scrofa
Source: Gene Ontology annotations
Aspect: cellular component
Evidence codes: IBA biological aspect of ancestor; IEA electronic annotation

A SWI/SNF-type complex that is found in neural stem or progenitor cells, and in human contains actin and proteins encoded by the ARID1A/BAF250A or ARID1B/BAF250B, SMARCD1/BAF60A, SMARCD3/BAF60C, SMARCA2/BRM/BAF190B, SMARCA4/BRG1/BAF190A, SMARCB1/BAF47, SMARCC1/BAF155, SMARCE1/BAF57, SMARCC2/BAF170, PHF10/BAF45A, ACTL6A/BAF53A genes. The npBAF complex is essential for the self-renewal/proliferative capacity of the multipotent neural stem cells.

Genes annotated directly (3):
- SMARCB1 (SWI/SNF related, matrix associated, actin dependent regulator of chromatin, subfamily b, member 1): part of, IBA; IEA
- SMARCC1 (SWI/SNF related, matrix associated, actin dependent regulator of chromatin subfamily c member 1): part of, IBA; IEA
- SMARCC2 (SWI/SNF related, matrix associated, actin dependent regulator of chromatin subfamily c member 2): part of, IBA; IEA

Genes annotated directly: part of, IEA (5):
- SMARCE1 (SWI/SNF related, matrix associated, actin dependent regulator of chromatin, subfamily e, member 1)
- PHF10 (PHD finger protein 10)
- ACTL6A (actin like 6A)
- SMARCD3 (SWI/SNF related, matrix associated, actin dependent regulator of chromatin, subfamily d, member 3)
- SMARCA4 (SWI/SNF related, matrix associated, actin dependent regulator of chromatin, subfamily a, member 4)

Identifier: GO:0071564
Parent terms: is a SWI/SNF superfamily-type complex
